# ATPase activity, coupled to movement of substances (GO:0043492)

Organism: Drosophila melanogaster
Source: FlyEnrichr library GO Molecular Function 2018
Set type: genes annotated to a Gene Ontology molecular function

Genes (47):
- CG3164 (uncharacterized protein)
- CG7627 (uncharacterized protein)
- ATP8B (ATPase 8B)
- MRP (Multidrug-Resistance like Protein 1)
- CG3156 (uncharacterized protein)
- CG5853 (uncharacterized protein)
- CG31121 (uncharacterized protein)
- CG31793 (uncharacterized protein)
- CG8908 (uncharacterized protein)
- CG31792 (uncharacterized protein)
- Mrp5 (Multidrug resistance protein 5)
- bw (brown)
- CG42816 (uncharacterized protein)
- CG9270 (uncharacterized protein)
- E23 (Early gene at 23)
- Atet (ABC transporter expressed in trachea)
- CG10505 (uncharacterized protein)
- CG9664 (uncharacterized protein)
- Sur (Sulfonylurea receptor)
- Cftr (CF transmembrane conductance regulator)
- CG31213 (uncharacterized protein)
- CG6052 (uncharacterized protein)
- CG31689 (uncharacterized protein)
- ldd (lipid droplet defective)
- CG1801 (uncharacterized protein)
- st (scarlet)
- CG11898 (uncharacterized protein)
- CG33298 (uncharacterized protein)
- CG9663 (uncharacterized protein)
- CG31729 (uncharacterized protein)
- Mrp4 (Multidrug resistance protein 4)
- CG17646 (uncharacterized protein)
- CG1494 (uncharacterized protein)
- CG11069 (uncharacterized protein)
- ATP8A (ATPase 8A)
- CG1824 (uncharacterized protein)
- CG7806 (uncharacterized protein)
- CG32091 (uncharacterized protein)
- ABCB7 (ATP binding cassette subfamily B member 7)
- Cdc50 (Cell division cycle 50)
- CG4301 (uncharacterized protein)
- Hmt-1 (Heavy metal tolerance factor 1)
- CG43672 (uncharacterized protein)
- l(2)03659 (lethal (2) 03659)
- CG4822 (uncharacterized protein)
- w (white)
- CG9981 (uncharacterized protein)
